positive regulation of cholesterol efflux
Canis lupus familiaris, Gene Ontology annotations

Any process that increases the frequency, rate or extent of cholesterol efflux. Cholesterol efflux is the directed movement of cholesterol, cholest-5-en-3-beta-ol, out of a cell or organelle.

Identifier: GO:0010875
Parent terms: is a regulation of cholesterol efflux; is a positive regulation of cholesterol transport
Regulates: positively regulates cholesterol efflux
Aspect: biological process
Evidence codes: IBA biological aspect of ancestor; IEA electronic annotation; ISS sequence or structural similarity

Genes annotated directly (3):
- APOA1 (apolipoprotein A1): involved in, IEA; ISS
- ZDHHC8 (zinc finger DHHC-type palmitoyltransferase 8): involved in, ISS; IBA
- NR1H2 (nuclear receptor subfamily 1 group H member 2): involved in, IBA

Genes annotated directly: involved in, IEA (8):
ABCA1 ABCA8 ABCG4 APOE CAV1 EEPD1 GPS2 PON1
